Regulator: Foxh1 (forkhead box H1)
Species: Mus musculus
Database: RegNetwork

Targets (9):
Alx4, Gsc, Gtf2a1, Mixl1, Nkx2-5, Rxrg, Smad2, Smad3, Smad4
